# Aicardi-Goutieres syndrome 4

Organism: Homo sapiens
Source: Rat Genome Database disease ontology annotations
Evidence codes: EXP inferred from experiment; IAGP association of genotype and phenotype

A Aicardi-Goutieres syndrome characterized by progressive microcephaly, spasticity, dystonic posturing, and profound psychomotor retardation and that has material basis in homozygous or compound heterozygous mutation in the gene encoding subunit A of ribonuclease H2, RNASEH2A, on chromosome 19p13.13.

Genes annotated directly (2):
- RNASEH2A (ribonuclease H2 subunit A): EXP from CTD; IAGP from ClinVar; IAGP from OMIM; 11 more
- LOC117038795: IAGP from ClinVar PMID:28492532

Identifier: DOID:0061358
Synonyms: AGS4; RNASEH2A-related condition
Parent terms: is a Aicardi-Goutieres syndrome; is a autosomal recessive disease
